Structure: body wall muscle quadrant
Species: Caenorhabditis elegans
Database: WormBase anatomy annotations
Description: logitudinal quadrant of body wall muscle.
Identifier: WBbt:0008262
Parent terms: is a Tissue; part of body wall
Child terms with annotated genes: VL muscle (449); VR muscle (455); DL muscle (312); DR muscle (320)
Further genes annotated only to more specific terms: 459

Genes expressed here: WBPaper00041419 (5):
- act-4 (Actin;Actin-4)
- hlh-1 (Myoblast determination protein 1 homolog)
- klp-7 (Kinesin-like protein)
- lir-3 (Transcription factor lir-3)
- mef-2 (MEF2 transcription factor homolog)
